MP_ABNORMAL_ELASTIC_CARTILAGE_MORPHOLOGY
Mus musculus, MSigDB 2026.2.Mm, Mammalian Phenotype Ontology

any structural anomaly of the nonvascular, resilient, flexible connective tissue containing elastin fibers; found primarily in the epiglottis, external ear, and auditory tubes

Exact source: MP:0006430

Members (6):
Enpp1, Bmp5, Edil3, Lamc2, Dlx5, Pstpip2
